Organism: Rattus norvegicus
Source: Alliance of Genome Resources disease annotations
Evidence codes: IEA electronic annotation

Associated genes (2):
- Grn (granulin precursor): implicated via orthology, IEA based on GRN (Hsa), Grn (Mmu) | marker via orthology, IEA based on GRN (Hsa)
- Tardbp (TAR DNA binding protein): implicated via orthology, IEA based on TARDBP (Hsa), Tardbp (Mmu)

Disease: frontotemporal dementia 2
A frontotemporal dementia characterized by variable phenotypic expression typically including social, behavioral, or language deterioration, rather than memory or motor deficits and the presence of TARDBP-positive inclusions that has material basis in mutation in the GRN gene on chromosome 17q21.31.
Identifier: DOID:0060672
Synonyms: frontotemporal dementia with TDP43 inclusions, GRN-related; frontotemporal lobar degeneration with ubiquitin positive inclusions; FTD2; FTD-GRN; FTD-PGRN; FTDU
Parent terms: is a autosomal dominant disease; is a autosomal recessive disease; is a frontotemporal dementia
